Organism: Saccharomyces cerevisiae
Source: YeastEnrichr library PPI Hubs BioGRID 2018
Set type: interaction partners of the named gene

Genes (112):
AIM4, ARK1, ATF2, ATG1, ATG20, ATP7, BNI1, BTT1, BUB3, BUD6, CCR4, CIK1, CMK1, CSE4, DHH1, DUN1, DYN1, EIS1, END3, ENT2, FMP45, FTR1, FUI1, GCN20, GCN5,
GCR1, GPA2, GYP5, HAL5, HDA2, HDA3, HEK2, HHF1, HHF2, HHT1, HHT2, HNM1, HSP30, HSP78, IME2, INP51, IPL1, ITR1, KIN3, KOG1, LAS17, LGE1, LSP1, MCM16, MDM1,
MMS22, MOT1, MPT5, MSC3, MUM2, MUP1, NAB2, NIC96, NIP100, NNF1, NUF2, NUM1, PDS5, PHO81, PHO85, PIL1, PMA1, PRP43, PSA1, PSME3, PST2, RAD53, RCF1, RIM1, RPL13B,
RPL17A, RPL18A, RPL27A, RPL27B, RPS4B, RPT5, RTS1, RVB2, SBP1, SDS22, SEC10, SEC62, SEG1, SFK1, SGF29, SMC1, SPC24, SPOP, SSB1, SSO1, STP22, SYP1, TAF12, TDH3, TPK1,
TPO4, TYE7, URN1, VAM7, VHT1, VPS5, YAP6, YCK1, YCP4, YET3, YTA6, ZNG1

Set: YGR130C
